Organism: Homo sapiens
Source: ChEA3 tissue library, other lower GI
Content: genes co-expressed with the factor in samples of this tissue

Co-expressed genes (299):
AC093616.4, GPR137B, PIP4P2, CYP2U1, DDIT4L, SEC22B, RP11-266K4.1, MRPS31P4, IDS, MCMDC2, DUXAP8, BMS1P22, C3orf38, RP11-335G20.7, MYO1H, MTND1P11, ZFP90, SMURF2, OR2C3, RAB40A, DUXAP9, GOLM2, CSNK1A1P1, ZNF23, STX6,
GRIN2A, CTC-459F4.6, OBI1, HDX, DONSON, FHOD3, LINC03124, LRRC37A6P, KIAA1549L, FOXC1, RP5-1173I20.1, RP11-815J4.6, SRGAP2, ALG1L2, LL22NC03-80A10.6, ANKRD18DP, CTTNBP2NL, TMED7-TICAM2, FAM90A2P, JAKMIP3, CTD-2083E4.5, SCAMP1, KLRA1P, TPTE2, BDNF,
RASGRF2, SLC30A5, BEND3P1, IFT70A, RP11-611O2.3, ZNF512, FGF14, TAOK1, RP11-204M4.2, ZNF883, AC007875.2, SEPTIN14P19, YTHDF3, MOSMO, RP4-631H13.6, PLGLB1, FAM220A, STAT4, TTBK2, GNRHR, RP11-496H1.1, SCN8A, TNFRSF10D, ERMAP, INTS12,
FAM91A1, RP11-553K23.2, MRPS31P5, VDAC1P8, AC009120.3, ANKRD18EP, WEE2, ITPRIPL2, ZNF550, TEX21P, C1QTNF9, PLEKHA2, CCDC192, ZNF718, CTD-2116N17.1, CASP8AP2, ACBD3, RAB28P5, ZNF267, PLGLB2, ROCK1P1, HAPSTR1, CSNK1G1, FAR2P4, ZC3H12B,
TSLP, RPSAP41, LRRC37A17P, GPN1, AC092835.2, ARK2N, RIC1, BP-21264C1.1, HCG9P5, RP11-643G16.4, LRRC37BP1, EIF2AK3, C1QTNF9B, ZNF761, FAM91A3P, TEX12, STAM, HSPA12A, AC007326.1, SUGT1P1, ZRANB1, BEND3, ALG10, L3MBTL3, NBPF3,
AC016582.2, RP1-152L7.5, PER3, ZNF322, IFT70B, CYP2G1P, TMEM128, USP30, RIOX1, SMG1P6, ZNF518A, TRGV7, MGAT2, RP11-295P9.13, CC2D2B, RP11-27I1.4, CSNK2A1, ZKSCAN2, RP11-10K17.3, PLA2R1, KIZ, PRIM2, ORC3, CSNK1A1, AC098826.5,
BX004987.1, RP11-206L10.8, LRRC37A15P, ZFP92, NUTM2D, RP11-50E11.2, CTD-2285G11.1, RP5-901A4.4, NT5C1B, TAS2R12P, NDUFV2P1, RP11-453E17.3, FAR2, CEP164P1, PPP1R2, NBPF1, ROCK1, MYLK4, MIPEP, PARGP1, LDHAL6B, ST7, ULK4P2, GXYLT1P4, FMN2,
SMURF2P1, RPS3AP46, SUGT1P3, MYO5A, XX-CR54.1, RP4-777O23.3, OR10AB1P, ANKRD18CP, ZNRF2P2, LDHAL6FP, RRN3P2, AL078584.1, EHBP1, ZCCHC18, SNX18P3, GS1-124K5.8, AC010547.9, EAF1, RPL23AP81, ELK3, RP11-495P10.10, DRAM1, RP11-481A20.10, OR2A20P, DCP1A,
PDPR, NOL10, RP11-456N14.6, ATP10D, GPR65, TCAF2P1, BMS1P1, OFCC1, RP11-43F13.1, PTPRQ, RP11-348H3.4, CD99P1, RFPL3S, RP11-504P24.3, SMIM35, DEFB109D, RP11-55J15.2, RPL30P2, AC093724.2, CPHL1P, RP11-1305N21.3, MYOT, SSPN, ZNF101P2, CR848007.2,
SYT16, BP-2189O9.2, CTD-2313N18.7, SMAD1, OR52V1P, TRPA1, ZNF256, HNRNPA1P16, RP11-702H23.2, UNC119B, RP11-848G14.2, PARG, ANKRD40, RP13-210D15.9, AC079781.7, RP11-128B16.5, ARHGAP11B, C3orf80, RASGRP1, KRT17P4, CD101, RP11-15B24.5, RPS21P4, CREB1, AC055876.1,
RP5-1021I20.4, COCH, MRPL35P2, RCAN3, CASP1P2, RP11-848P1.9, DEFB109A, R3HDM2, AC144568.4, FLRT1, FOXD1, AC007283.4, BMS1P2, PDPK2P, TMC3, CTD-2649C14.1, AC004381.8, ZNF705A, AKIRIN2, RP11-262H14.11, UBE2L4, OR2A1, PGBD4P3, NLRP3P1, RPL23AP17,
WASHC5, FOXN3, DFFBP1, OR52H2P, RP11-241I20.5, ZNF705EP, AKTIP, GOLGA8M, GLYATL1P1, CDRT15, CTB-161M19.2, UPP2, ENPP7P8, NUPR2, RP11-303G3.6, SH3BP5, API5, LINC00431, RNY4P13, RP11-119D9.4, UOX, RP11-369J21.13, PTPN21, RP11-1396O13.1

Transcription factor: RUNX2 (RUNX family transcription factor 2)
